mmu-miR-6897-5p
Mus musculus, DIANA-TarBase v9

Targets supported by HITS-CLIP (3):
Sik3, Cbfb, Atosb
